retrograde trans-synaptic signaling by endocannabinoid
Homo sapiens, SynGO expert annotations, shown on human orthologs

Identifier: GO:0098921
Parent terms: under trans-synaptic signaling by endocannabinoid
Child terms with annotated genes: regulation of retrograde trans-synaptic signaling by endocanabinoid (3)

Genes annotated directly (3):
- CNR1 (cannabinoid receptor 1): (Intact tissue, Genetic transformation, Whole-cell patch clamp) PMID 11516401
- FABP5 (fatty acid binding protein 5): (Intact tissue, Genetic transformation, Antagonist / agonist, Whole-cell patch clamp) PMID 29531087
- DAGLA (diacylglycerol lipase alpha): (Intact tissue, Genetic transformation, Electron Microscopy) PMID 20159446

Further genes annotated to more specific terms (3):
- ABHD6 (abhydrolase domain containing 6, acylglycerol lipase)
- MGLL (monoglyceride lipase)
- PLCB1 (phospholipase C beta 1)
